Organism: Homo sapiens
Source: Gene Ontology annotations
Aspect: cellular component
Evidence codes: IBA biological aspect of ancestor; IDA direct assay

Genes annotated directly (2):
- ZFYVE1 (zinc finger FYVE-type containing 1): located in, IDA PMID:19898463
- ATG14 (autophagy related 14): is active in, IBA | located in, IDA PMID:21518905

GO term: extrinsic component of omegasome membrane
The component of the omegasome membrane consisting of gene products and protein complexes that are loosely bound to one of its surfaces, but not integrated into the hydrophobic region.
Identifier: GO:0097629
Synonyms: extrinsic to omegasome membrane
Parent terms: is a extrinsic component of organelle membrane; part of omegasome membrane
